Organism: Homo sapiens
Source: Enrichr library Rummagene kinases
Set type: gene sets mined from supplementary tables of open-access papers
Resource: https://rummagene.com/

Genes (38):
- CYP2S1 (cytochrome P450 family 2 subfamily S member 1)
- ACADL (acyl-CoA dehydrogenase long chain)
- SPTLC2 (serine palmitoyltransferase long chain base subunit 2)
- DDR1 (discoidin domain receptor tyrosine kinase 1)
- SLC30A4 (solute carrier family 30 member 4)
- CCNO (cyclin O)
- CAV1 (caveolin 1)
- ITGA4 (integrin subunit alpha 4)
- SLC12A6 (solute carrier family 12 member 6)
- TXK (TXK tyrosine kinase)
- ALDH1L2 (aldehyde dehydrogenase 1 family member L2)
- PLCD3 (phospholipase C delta 3)
- LIPA (lipase A, lysosomal acid type)
- MTHFD2 (methylenetetrahydrofolate dehydrogenase (NADP+ dependent) 2, methenyltetrahydrofolate cyclohydrolase)
- KCTD16 (potassium channel tetramerization domain containing 16)
- CCDC90B (coiled-coil domain containing 90B)
- KCNN4 (potassium calcium-activated channel subfamily N member 4)
- ARSI (arylsulfatase family member I)
- RUNX1 (RUNX family transcription factor 1)
- PPM1E (protein phosphatase, Mg2+/Mn2+ dependent 1E)
- SLC38A5 (solute carrier family 38 member 5)
- MYOF (myoferlin)
- IDS (iduronate 2-sulfatase)
- NOTCH2 (notch receptor 2)
- PDE6A (phosphodiesterase 6A)
- VLDLR (very low density lipoprotein receptor)
- RGCC (regulator of cell cycle)
- ECE1 (endothelin converting enzyme 1)
- IQGAP1 (IQ motif containing GTPase activating protein 1)
- BCL2 (BCL2 apoptosis regulator)
- RMND1 (required for meiotic nuclear division 1 homolog)
- SLC25A12 (solute carrier family 25 member 12)
- PRKCA (protein kinase C alpha)
- PRKAB1 (protein kinase AMP-activated non-catalytic subunit beta 1)
- AMPD3 (adenosine monophosphate deaminase 3)
- WWTR1 (WW domain containing transcription regulator 1)
- FADS3 (fatty acid desaturase 3)
- PHGDH (phosphoglycerate dehydrogenase)

Gene set: PMC8649869-EMMM-13-e14351-s001.xlsx-Overlapped Genes-38 Common Elements In Barcodes Wo Srf And Up-reg IR CR INSR
Study: PMC8649869
